Disease: pentosuria
Species: Rattus norvegicus
Database: Rat Genome Database disease ontology annotations
Description: An amino acid metabolic disorder characterized by excretion of excess pentose L-xylulose (1-4 g/day) in the urine that has material basis in homozygous or compound heterozygous mutation in DCXR on 17q25.3.
Identifier: DOID:0111258
Synonyms: essential pentosuria; L-Xylulose reductase deficiency; L-Xylulosuria; PNTSU; xylitol dehydrogenase deficiency
Parent terms: is a autosomal recessive disease; is a carbohydrate metabolic disorder; is a amino acid metabolic disorder
Evidence codes: ISO sequence orthology

Genes annotated directly (1):
- Dcxr (dicarbonyl and L-xylulose reductase): ISO from OMIM; ISO from CTD PMID:25526675; ISO from ClinVar PMID:25741868
